Set: response to starvation (GO:0042594)
Species: Danio rerio
Database: FishEnrichr library GO Biological Process GeneRIF Predicted zscore
Set type: genes predicted for the term from their co-expression with genes already linked to it

Genes (67):
abrab actn2b arhgap1 atp1a2a atp2a1 cap2 cav1 cav3 chrnd csrp1a dlst draxina dtnba erbb3a gamt glra1 hspb11 hspb7 itgb1a ldb3a lrrc39 macf1a mef2ca mical2a msrb3
mul2 mustn1b mybpc1 mybpc2b myf6 mylpfa myo18aa myod1 ndrg4 nkx2-5 nppa ntn5 park7 pdlim5a pdlim7 pgk1 popdc1 popdc2 ppp2r3a pvalb7 rapsn rbp4 rnf207b robo2 rtn4a
rtn4b sgca slc6a5 slc6a9 smyd1a smyd1b sptan1 stac3 tmod4 tnnt2a tpm4a trim63a uqcrb vdac2 wnk1b zbtb4 zdhhc16a
